Compound: PD233193
Species: Homo sapiens
Database: Probes & Drugs

Targets (4):
- DUSP3 (dual specificity phosphatase 3): biochemical pActivity 5.15
- KMT2A (lysine methyltransferase 2A): biochemical pActivity 4.5
- MEN1 (menin 1): biochemical pActivity 4.5
- PTPN11 (protein tyrosine phosphatase non-receptor type 11): biochemical pActivity 5.5
